Organism: Mus musculus
Source: miEAA, miRWalk Pathways mature

microRNAs (50):
mmu-let-7b-5p, mmu-miR-122-5p, mmu-miR-124-3p, mmu-miR-125b-5p, mmu-miR-127-5p, mmu-miR-133a-3p, mmu-miR-136-5p, mmu-miR-146a-5p, mmu-miR-148a-3p, mmu-miR-149-5p, mmu-miR-15a-5p, mmu-miR-17-5p, mmu-miR-181a-5p, mmu-miR-181b-5p, mmu-miR-190a-5p, mmu-miR-19b-3p, mmu-miR-1a-3p, mmu-miR-206-3p, mmu-miR-22-3p, mmu-miR-223-3p, mmu-miR-23b-3p, mmu-miR-24-3p, mmu-miR-26a-5p, mmu-miR-27a-3p, mmu-miR-297a-5p,
mmu-miR-29a-3p, mmu-miR-29b-1-5p, mmu-miR-29b-3p, mmu-miR-301b-3p, mmu-miR-30a-5p, mmu-miR-30e-5p, mmu-miR-324-3p, mmu-miR-340-5p, mmu-miR-34b-5p, mmu-miR-362-5p, mmu-miR-378a-3p, mmu-miR-382-3p, mmu-miR-411-3p, mmu-miR-425-5p, mmu-miR-466h-5p, mmu-miR-470-5p, mmu-miR-501-3p, mmu-miR-503-5p, mmu-miR-541-5p, mmu-miR-669b-5p, mmu-miR-676-3p, mmu-miR-743a-3p, mmu-miR-758-3p, mmu-miR-7b-5p, mmu-miR-9-5p

microRNA set: mmu01100 Metabolic pathways
